GO term: post-transcriptional regulation of gene expression
Species: Bos taurus
Database: Gene Ontology annotations
Description: Any process that modulates the frequency, rate or extent of gene expression after the production of an RNA transcript.
Identifier: GO:0010608
Synonyms: posttranscriptional regulation of gene expression
Parent terms: is a regulation of gene expression
Child terms with annotated genes: regulation of translation (198); post-transcriptional gene silencing (321); regulation of RNA stability (122)
Aspect: biological process
Further genes annotated only to more specific terms: 574
Evidence codes: IBA biological aspect of ancestor; IEA electronic annotation; ISS sequence or structural similarity

Genes annotated directly (4):
- FXR1 (FMR1 autosomal homolog 1): involved in, IEA; ISS
- METTL16 (methyltransferase 16, RNA N6-adenosine): involved in, IBA; IEA
- TDRD7 (tudor domain containing 7): involved in, ISS
- TRIM71 (tripartite motif containing 71): acts upstream of positive effect, ISS | involved in, IBA

Genes annotated directly: involved in, IBA (7):
A0A3Q1MGV5, PABPC1, PABPC4L, PABPC5, RBMS1, RBMS2, RBMS3

Genes annotated directly: involved in, IEA (21):
IGF2BP2, RIDA, LARP1, LIN28A, PUM1, NUDT21, PUM2, LARP4, PER1, ZC3H7B, ACE, GCNT2, ATG14, PARP9, YTHDC1, LOC132343974, LIN28B, CDC37, ZC3H7A, TARBP2, MATR3
